Disease: 46,XX sex reversal 1
Species: Homo sapiens
Database: Alliance of Genome Resources disease annotations
Description: A 46,XX sex reversal that has material basis in translocation of SRY onto the X chromosome.
Identifier: DOID:0111761
Synonyms: 46,XX GONADAL DYSGENESIS, COMPLETE, SRY-POSITIVE; 46,XX SEX REVERSAL, SRY-POSITIVE; SRXX1; SRY-positive XX male
Parent terms: is a X-linked dominant disease; is a 46,XX sex reversal; is a 46 XX gonadal dysgenesis
Evidence codes: IAGP association of genotype and phenotype

Associated genes (1):
- SRY (sex determining region Y): implicated, IAGP
